M1 macrophage, Brain
Homo sapiens, CellMarker 2.0

Cell Ontology: CL:0000863
Papers: The macrophage marker translocator protein (TSPO) is down-regulated on pro-inflammatory 'M1' human macrophages. PloS one 2017 (PMID 28968465) | Molecular signature of slowly expanding lesions in progressive multiple sclerosis. Brain : a journal of neurology 2020 (PMID 32577755) | SAMD9 Is Relating With M2 Macrophage and Remarkable Malignancy Characters in Low-Grade Glioma. Frontiers in immunology 2021 (PMID 33936093)
Tissue: Brain
Condition: normal

Marker genes (6):
- IL12A (interleukin 12A): experiment (PMID 33936093)
- NOS2 (nitric oxide synthase 2): experiment (PMID 33936093)
- NOX1 (NADPH oxidase 1): experiment (PMID 32577755)
- PTGS2 (prostaglandin-endoperoxide synthase 2): experiment (PMID 33936093)
- TNF (tumor necrosis factor): experiment (PMID 33936093)
- TSPO (translocator protein): experiment (PMID 28968465)
